Organism: Homo sapiens
Source: Alliance of Genome Resources disease annotations
Evidence codes: IAGP association of genotype and phenotype; IEA electronic annotation

Associated genes (1):
- WHRN (whirlin): implicated via orthology, IEA based on Whrn (Mmu) | implicated, IAGP

Disease: Usher syndrome type 2D
An Usher syndrome type 2 that has material basis in by homozygous or compound heterozygous mutation in the WHRN gene on chromosome 9q32.
Identifier: DOID:0110840
Synonyms: USH2D; Usher syndrome, type IID; WHRN-RELATED DISORDERS
Parent terms: is a Usher syndrome type 2
